# Phosphate Diabetes

Organism: Homo sapiens
Source: Enrichr library GeDiPNet 2023
Set type: genes associated with a disease
Resource: http://gedipnet.bicnirrh.res.in/

Genes (30):
ALDOB, ATP7B, CASR, CDC73, CLCN5, COA8, COX10, COX14, COX20, COX6B1, COX8A, CTNS, DMP1, EHHADH, ENPP1, FASTKD2, FGF23, GCM2, HNF4A, MEN1, MT-TN, MT-TS1, NHERF1, OCRL, PET100,
PTH1R, SCO1, SLC2A2, SLC34A1, TACO1
